NCALD (Homo sapiens): relations recorded in MSigDB transcription factor motif sets

NCALD has its expression controlled by ATF1; ATF2; ATF3; CEBPG; CREB1; ETS2; FOXO4; HOXA9; JUN; LEF1; MEIS1; NF1; PAX4; PITX2; POU2F1; PTF1A; RFX1; STAT5A; STAT5B.